# negative regulation of NLRP3 inflammasome complex assembly

Organism: Danio rerio
Source: Gene Ontology annotations
Aspect: biological process
Evidence codes: IEA electronic annotation; ISS sequence or structural similarity

Any process that stops, prevents or reduces the frequency, rate or extent of NLRP3 inflammasome complex assembly.

Genes annotated directly (5):
- abhd8a (abhydrolase domain containing 8a): involved in, IEA
- abhd8b (abhydrolase domain containing 8b): involved in, IEA
- cptp (ceramide-1-phosphate transfer protein): involved in, ISS
- zdhhc12a (zDHHC palmitoyltransferase 12a): involved in, ISS
- zdhhc12b (zDHHC palmitoyltransferase 12b): involved in, ISS

Identifier: GO:1900226
Synonyms: down regulation of NALP3 inflammasome complex assembly; down regulation of NLRP3 inflammasome complex assembly; down-regulation of NALP3 inflammasome complex assembly; down-regulation of NLRP3 inflammasome complex assembly; downregulation of NALP3 inflammasome complex assembly; downregulation of NLRP3 inflammasome complex assembly
Parent terms: is a negative regulation of protein-containing complex assembly; is a regulation of NLRP3 inflammasome complex assembly; part of negative regulation of inflammasome-mediated signaling pathway
Regulates: negatively regulates NLRP3 inflammasome complex assembly
